Compounds and their targets, DrugCentral
Organism: Streptococcus pyogenes serotype M4 (strain MGAS10750)

ceftibuten: Penicillin-binding protein (Q1J5W5; enzyme)
